# adenine nucleotide transmembrane transporter activity

Organism: Arabidopsis thaliana
Source: Gene Ontology annotations
Aspect: molecular function
Evidence codes: IMP mutant phenotype

Enables the transfer of adenine nucleotides (AMP, ADP, and ATP) from one side of a membrane to the other.

Genes annotated directly (1):
- AZG2 (Xanthine/uracil permease family protein): enables, IMP PMID:19121308

Further genes annotated to more specific terms (21):
AAC1 AAC2 AAC3 ADNT1 APC1 APC2 APC3 AT1G12600 AT5G05310 AT5G59740 ATNTT2 ER-ANT1 NDT1 NDT2 NTT1 PM-ANT PNC1 PNC2 TAAC UTR2 UTR5

Identifier: GO:0000295
Parent terms: is a purine nucleotide transmembrane transporter activity
Child terms with annotated genes: ATP transmembrane transporter activity (15); ADP transmembrane transporter activity (14); 3'-phosphoadenosine 5'-phosphosulfate transmembrane transporter activity (4); NAD transmembrane transporter activity (2); AMP transmembrane transporter activity (4)
